moexipril pharmacokinetics pathway
Rattus norvegicus, Rat Genome Database Pathway Ontology annotations

The pathway of processing - absorption, distribution, metabolism or elimination - of moexipril, an ACE inhibitor. Genetic variations can result in changes in the availability of the drug.

Identifier: PW:0002164
Parent terms: is a ACE inhibitor pharmacokinetics pathway; is a moexipril drug pathway
Evidence codes: ISO sequence orthology

Genes annotated directly (1):
- Ace (angiotensin I converting enzyme): ISO from SMPDB
